# MASTL

Organism: Homo sapiens
Source: miEAA, miRTarBase mature

microRNAs (67):
hsa-miR-106a-3p, hsa-miR-106a-5p, hsa-miR-106b-5p, hsa-miR-122-5p, hsa-miR-1277-5p, hsa-miR-130a-3p, hsa-miR-130b-3p, hsa-miR-150-5p, hsa-miR-155-5p, hsa-miR-17-5p, hsa-miR-183-5p, hsa-miR-186-3p, hsa-miR-190a-3p, hsa-miR-20a-5p, hsa-miR-20b-5p, hsa-miR-215-3p, hsa-miR-301a-3p, hsa-miR-301b-3p, hsa-miR-302a-3p, hsa-miR-302b-3p, hsa-miR-302c-3p, hsa-miR-302d-3p, hsa-miR-302e, hsa-miR-3135b, hsa-miR-3157-5p,
hsa-miR-3199, hsa-miR-3652, hsa-miR-365a-5p, hsa-miR-365b-5p, hsa-miR-3666, hsa-miR-372-3p, hsa-miR-373-3p, hsa-miR-4295, hsa-miR-4430, hsa-miR-4438, hsa-miR-454-3p, hsa-miR-4663, hsa-miR-4764-3p, hsa-miR-4795-3p, hsa-miR-500b-3p, hsa-miR-5011-5p, hsa-miR-504-3p, hsa-miR-512-3p, hsa-miR-5186, hsa-miR-519d-3p, hsa-miR-520a-3p, hsa-miR-520b-3p, hsa-miR-520c-3p, hsa-miR-520d-3p, hsa-miR-520e-3p,
hsa-miR-520g-3p, hsa-miR-520h, hsa-miR-526b-3p, hsa-miR-552-5p, hsa-miR-6074, hsa-miR-618, hsa-miR-6504-3p, hsa-miR-652-3p, hsa-miR-6773-3p, hsa-miR-6789-3p, hsa-miR-6879-3p, hsa-miR-7151-3p, hsa-miR-7160-5p, hsa-miR-8052, hsa-miR-8057, hsa-miR-8077, hsa-miR-93-5p
